Organism: Canis lupus familiaris
Source: Gene Ontology annotations
Aspect: biological process
Evidence codes: IEA electronic annotation

Genes annotated directly (1):
- SORL1 (sortilin related receptor 1): involved in, IEA

GO term: negative regulation of neurofibrillary tangle assembly
Any process that stops, prevents or reduces the frequency, rate or extent of neurofibrillary tangle assembly.
Identifier: GO:1902997
Synonyms: down regulation of neurofibrillary tangle assembly; down regulation of neurofibrillary tangle formation; down-regulation of neurofibrillary tangle assembly; down-regulation of neurofibrillary tangle formation; downregulation of neurofibrillary tangle assembly; downregulation of neurofibrillary tangle formation
Parent terms: is a negative regulation of inclusion body assembly; is a regulation of neurofibrillary tangle assembly
Regulates: negatively regulates neurofibrillary tangle assembly
